# Endothelial cell, Cerebrospinal fluid

Organism: Homo sapiens
Source: CellMarker 2.0
Tissue: Cerebrospinal fluid
Condition: normal

Marker genes (3):
- ICAM: experiment (PMID 31805958)
- VCAM: experiment (PMID 31805958)
- VWF (von Willebrand factor): experiment (PMID 31805958)

Cell Ontology: CL:0000115
Papers: Proteomic analysis of cerebrospinal fluid extracellular vesicles reveals synaptic injury, inflammation, and stress response markers in HIV patients with cognitive impairment. Journal of neuroinflammation 2019 (PMID 31805958)
